Relations of Homo sapiens ANAPC13 in MSigDB transcription factor motif sets, through Pathway Commons

ANAPC13 has its expression controlled by ARNT; MAX; MYC; SP1; SREBF1; ZBTB14.